Set: Middle Ear Effusion MP:0030410
Species: Mus musculus
Database: Enrichr library MGI Mammalian Phenotype Level 4 2024
Set type: genes associated with a phenotype
Resource: http://www.informatics.jax.org/

Genes (9):
Enpp1, Ids, Muc5b, Tgif1, Eya4, Sall4, Isl1, Fbxo11, Mecom
